Organism: Homo sapiens
Source: GenCC gene-disease validity submissions

Genes (1):
- SLC26A2 (solute carrier family 26 member 2): moderate (autosomal recessive, Ambry Genetics); supportive (autosomal recessive, Orphanet) PMID:20301689; definitive (autosomal recessive, G2P) PMID:4644462 PMID:7923357

Disease: achondrogenesis type IB
Identifier: MONDO:0010966
